Organism: Homo sapiens
Source: ChEA3 tissue library, endocrine glands
Content: genes co-expressed with the factor in samples of this tissue

Co-expressed genes (300):
RP11-365D23.2 OR2L2 SLC23A1 ATF4 ST13P21 WASHC2C RP11-1281K21.1 RP1-102G20.2 MTCO1P4 NUTM2E KISS1 OGFOD1P1 AP001331.1 CICP16 WASHC5 REC114 RP11-456P18.2 ATP6V1C1 MTND1P5 OR2L13 TNFRSF10D POU4F3 SAP18P3 WASHC2A APOBEC4
POU1F1 RP11-430G17.1 IQCJ CALHM4 KLRC3 TRHR RP11-1006G14.5 KRT8P29 DCDC2C TMEM74 C8orf88 PPP1R2P6 MARK2P6 OR5AU1 GHC-602D8.2 RP11-18B3.3 SNX8 TMEM95 MICU1 AC079112.1 ADAM11 SMARCE1P3 AP5Z1 PDC KRT18P4
EPHA6 RP4-764D2.1 GALR2 NHLH1 MARK3P3 UAP1L1 TEX13D UBR5 ASS1P12 CCDC169-SOHLH2 SLC25A44 MRPS15P1 RP11-361M10.3 PABPN1L VN1R11P FUT5 WDR26 PPRC1 RP5-1065J22.4 CYCSP55 RP1-232L22__A.1 NDUFAF4P4 GPR152 GOLT1A RPL12P24
CTD-2396E7.7 FBXO28 CHM CLK3P2 OR10V2P CTB-60B18.10 TAF2 LATS2 CIAO2AP2 IMMP1LP3 RAB5CP2 NPTN LHX4 SIGLEC18P ATP6V1H RB1CC1 MTCO2P4 AFF4 PGAM1P3 ZNF79 SLC9A3P1 CEP162 PAQR6 FNDC7 CCDC17
RP1-186E20.1 DLX2 TSC1 KIDINS220 TNKS2 FREY1 RP11-46A10.8 NPM1P26 NUDT17 RP11-339B21.8 OTP BICD1P1 RP1-102G20.4 LAMP1 ATP6V0D1 POU5F1P4 SPATA25 RP11-727F15.14 RP11-697E2.7 MAP3K19 NTF6A VHLL RPS3AP2 MEP1B SLC22A6
SNX32 AP000350.6 TRIM60P19 CDCP2 LZTFL1 TEAD1 TAS2R10 RC3H2 CLCA3P WNT8B GTF2H1 RP3-391O22.3 PSMA2P1 CYP2T3P FOXD4L1 CTB-179I1.1 SLC10A5P1 GLMP RP11-417N10.3 OVGP1 IGHEP1 SENP3 PRDX3P3 PSMD1 ZFYVE26
CNTF DVL2 CTD-2623N2.3 ILDR2 PIP5K1A LCE1B KDM5C RP11-267N12.2 TRIM64EP VPS41 MROH4P SLC25A6P5 XRN1 MCOLN1 GARIN5B DPPA2P2 REXO1L8P SRSF3 CHRM4 PEA15 CLDN24 HSPE1P22 RP11-779O18.2 DIAPH3 RP11-576N17.4
TAS2R7 RP11-20I23.3 TEX28 PRPS1P2 RP1-138B7.4 RP11-14I17.1 RP11-686D22.3 TEX10 POU2F1 TAS2R9 CLIC4P2 KYAT1 SLC12A6 BTF3P6 OSTM1 SPATA2 RP11-45M22.4 SLCO1B3 TCF24 FOXD3 ZNF207 RPS20P35 FNDC11 RP11-723O4.3 HNRNPC
RP11-686D22.7 ASXL2 CLDN19 RP11-564C24.1 RP11-297K7.1 MRPS31P2 RP3-461F17.1 AC005559.3 LINGO3 GNL3LP1 FOXD4 RBM19 ATP6V0E1 ASH1L REXO1L11P PAPOLB FRG2EP STPG3 ATG14 DIP2B VDAC2P4 RXFP4 CTD-2033A16.2 VN1R13P SEC31B
IMPDH1P4 NIPA2P4 IL31RA QSOX2 NOC3L PGBP RIMOC1 LGALS8 TTC24 AP000648.6 PABPC1 TPTE2 SLC35G6 HEXB ZKSCAN8P2 GBA1 SNX16 REM2 SACK1G AMH SLFN12 RGPD1 LY96 TCEA1P4 TAF5
THOC6 AC006355.3 PPT1 KHDC4 TRPM7 RP11-463D19.2 UTP20 RP11-392O18.2 ASAP1 RP11-349G13.2 GET1P1 CREB5 UBR4 TFAP2E AEN HRH1 CTD-3074O7.11 HELZ MARK2P17 TET3 LRRC37A15P PLD6 IL17C GNAT1 RNF185
AP004290.1 FAM209A ASS1P9 ZBTB40 RP11-338C15.2 CTSA DNA2 CLEC4A RPL31P47 SDAD1P1 TP53INP1 AKAP17BP RP11-640N20.6 RP11-248C1.4 FLCN MAP7D2 CATSPERQ GOLGA6D GOLGA6A UBXN7 RP11-29H23.5 RAB44 KRT18P9 MFRP KLRC2

Transcription factor: FOXD4L6 (forkhead box D4 like 6)
